natural menopause; obesity; pof - premature ovarian failure; polycystic ovarian syndrome; polycystic ovary syndrome; primary ovarian insufficiency; puberty, delayed; puberty, precocious; thrombophilia; tobacco use disorder
Homo sapiens, Harmonizome dataset GAD Gene-Disease Associations

disease cluster belonging to disease group metabolic (Genetic Association Database)

Set type: disease
Association: gene-disease associations curated from genetic association studies
Measurement: genetic association by data aggregation from genome-wide association and other genetic association studies

Genes (13):
- ANKK1 (ankyrin repeat and kinase domain containing 1)
- PGR (progesterone receptor)
- SRD5A1 (steroid 5 alpha-reductase 1)
- PCSK1 (proprotein convertase subtilisin/kexin type 1)
- IGF2R (insulin like growth factor 2 receptor)
- SMAD7 (SMAD family member 7)
- POLG (DNA polymerase gamma, catalytic subunit)
- IGF1 (insulin like growth factor 1)
- NBN (nibrin)
- EIF2B4 (eukaryotic translation initiation factor 2B subunit delta)
- TNF (tumor necrosis factor)
- TGFB1 (transforming growth factor beta 1)
- PPARG (peroxisome proliferator activated receptor gamma)
